# GOBP_REGULATION_OF_HEMATOPOIETIC_STEM_CELL_PROLIFERATION

Organism: Homo sapiens
Source: MSigDB 2026.2.Hs, GO biological process

regulation of hematopoietic stem cell proliferation

Members (9):
- MIR221 (microRNA 221)
- ACE (angiotensin I converting enzyme)
- MIR222 (microRNA 222)
- PIM1 (Pim-1 proto-oncogene, serine/threonine kinase)
- N4BP2L2 (NEDD4 binding protein 2 like 2)
- EIF2AK2 (eukaryotic translation initiation factor 2 alpha kinase 2)
- THPO (thrombopoietin)
- TSC22D1 (TSC22 domain family member 1)
- KAT7 (lysine acetyltransferase 7)

Exact source: GO:1902033
